Organism: Homo sapiens
Source: miEAA, miRWalk GO mature

microRNAs (21):
hsa-let-7e-5p, hsa-miR-124-3p, hsa-miR-1260b, hsa-miR-128-3p, hsa-miR-148b-3p, hsa-miR-192-5p, hsa-miR-200c-3p, hsa-miR-21-5p, hsa-miR-215-5p, hsa-miR-26b-5p, hsa-miR-29a-3p, hsa-miR-30a-5p, hsa-miR-31-5p, hsa-miR-335-5p, hsa-miR-361-5p, hsa-miR-484, hsa-miR-615-3p, hsa-miR-7-5p, hsa-miR-877-3p, hsa-miR-92a-3p, hsa-miR-98-5p

microRNA set: GO0048484 enteric nervous system development
